Organism: Homo sapiens
Source: miEAA, NPInter mature

microRNAs (52):
hsa-miR-182-3p, hsa-miR-10b-3p, hsa-miR-221-3p, hsa-miR-96-5p, hsa-miR-300, hsa-miR-34a-3p, hsa-miR-339-5p, hsa-miR-3064-3p, hsa-miR-23b-3p, hsa-miR-760, hsa-miR-489-3p, hsa-miR-1271-3p, hsa-miR-149-3p, hsa-miR-485-3p, hsa-miR-1298-5p, hsa-miR-376c-3p, hsa-miR-218-1-3p, hsa-miR-381-3p, hsa-miR-23a-3p, hsa-miR-22-3p, hsa-miR-4319, hsa-miR-181b-3p, hsa-miR-10a-3p, hsa-miR-744-3p, hsa-miR-450a-1-3p,
hsa-miR-6884-5p, hsa-miR-4429, hsa-miR-412-3p, hsa-miR-5195-3p, hsa-miR-129-5p, hsa-miR-320c, hsa-miR-320b, hsa-miR-6866-3p, hsa-miR-145-3p, hsa-miR-18b-5p, hsa-miR-204-3p, hsa-miR-4262, hsa-miR-6504-3p, hsa-miR-320d, hsa-miR-874-3p, hsa-miR-493-5p, hsa-miR-4735-5p, hsa-miR-223-3p, hsa-miR-130a-3p, hsa-miR-125b-5p, hsa-miR-212-5p, hsa-miR-125a-3p, hsa-miR-154-3p, hsa-miR-296-3p, hsa-miR-532-3p,
hsa-miR-18a-3p, hsa-miR-211-3p

microRNA set: LOC100506548
